Organism: Mus musculus
Source: Gene Ontology annotations
Aspect: biological process
Evidence codes: IBA biological aspect of ancestor; IDA direct assay; IEA electronic annotation; IGI genetic interaction; IMP mutant phenotype; ISO sequence orthology; ISS sequence or structural similarity; NAS non-traceable author statement; TAS traceable author statement

Genes annotated directly (120):
- Epm2a (epilepsy, progressive myoclonic epilepsy, type 2 gene alpha): acts upstream of or within, IMP PMID:28063983
- Bcl2l13 (BCL2 like 13): acts upstream of or within, IDA PMID:31266807
- Atad3a (ATPase family, AAA domain containing 3A): involved in, IBA; IEA
- Marcks (myristoylated alanine rich protein kinase C substrate): involved in, IDA PMID:30655546
- Cebpa (CCAAT/enhancer binding protein alpha): acts upstream of or within, IMP PMID:11940593
- Cert1 (ceramide transporter 1): acts upstream of or within, IMP PMID:19139267
- Cntnap1 (contactin associated protein-like 1): involved in, IMP PMID:28370195; IEA
- Sco1 (SCO1 cytochrome c oxidase assembly protein): acts upstream of or within, IMP PMID:36301669
- Borcs5 (BLOC-1 related complex subunit 5): acts upstream of or within, IMP (occurs in axon) PMID:38600167
- Abcg2 (ATP binding cassette subfamily G member 2 (Junior blood group)): acts upstream of or within, IMP (occurs in hepatocyte) PMID:23954234
- Cntnap2 (contactin associated protein-like 2): involved in, IMP PMID:28370195; IEA
- Afg3l2 (AFG3-like AAA ATPase 2): acts upstream of or within, IGI with Oma1 (occurs in fibroblast) PMID:20038678; IGI with Afg3l1 (occurs in fibroblast) PMID:20038678
- Tmem135 (transmembrane protein 135): acts upstream of or within, IMP PMID:33064130
- Phb2 (prohibitin 2): involved in, NAS PMID:18339324; IBA; IEA; ISO
- Sod2 (superoxide dismutase 2, mitochondrial): acts upstream of or within, IMP PMID:11527927; IMP PMID:15205258; IMP PMID:8790408
- Letmd1 (LETM1 domain containing 1): involved in, IMP PMID:34669999
- Sharpin (SHANK-associated RH domain interacting protein): acts upstream of or within, IMP (occurs in keratinocyte; occurs in esophagus) PMID:7792947; IMP (occurs in keratinocyte; occurs in epidermis) PMID:7792947; IMP (occurs in keratinocyte; occurs in stomach proventricular region) PMID:7792947
- Ednra (endothelin receptor type A): involved in, IDA PMID:27899487
- Cep89 (centrosomal protein 89): involved in, IEA; IBA
- Mrpl15 (mitochondrial ribosomal protein L15): acts upstream of or within, TAS PMID:10593885
- Ccdc93 (coiled-coil domain containing 93): acts upstream of or within, IMP PMID:39250516
- Phb1 (prohibitin 1): involved in, NAS PMID:18339324; IBA; IEA; ISO
- Pex5 (peroxisomal biogenesis factor 5): acts upstream of or within, IMP (occurs in hepatocyte; occurs in liver) PMID:15732085
- Coq7 (demethyl-Q 7): acts upstream of or within, IMP PMID:11716496
- Polg2 (polymerase (DNA directed), gamma 2, accessory subunit): acts upstream of or within, IMP PMID:23197651
- Cryaa (crystallin, alpha A): acts upstream of or within, IMP PMID:16799046
- Col6a1 (collagen, type VI, alpha 1): acts upstream of or within, IMP PMID:14625552; IGI with Ppif PMID:19293339; IMP PMID:19519726; IMP PMID:22024752
- Mff (mitochondrial fission factor): acts upstream of or within, ISO
- Spg7 (SPG7, paraplegin matrix AAA peptidase subunit): acts upstream of or within, IMP PMID:14722615
- Mir668 (microRNA 668): acts upstream of or within, IMP PMID:30325740
- Man2a1 (mannosidase 2, alpha 1): acts upstream of or within, IGI with Man2a2 (occurs in pulmonary alveolar epithelial cell; occurs in lung) PMID:16754854; IGI with Man2a2 (occurs in liver) PMID:16754854; IGI with Man2a2 (occurs in metanephros) PMID:16754854
- Slc25a46 (solute carrier family 25, member 46): acts upstream of or within, IMP PMID:28376083; IMP (occurs in Purkinje cell) PMID:28376086; IMP (occurs in Purkinje cell; occurs in cerebellum) PMID:28934388 | involved in, IEA
- Plec (plectin): involved in, IMP (part of skeletal muscle fiber development) PMID:18490514; IMP PMID:18541706; IDA (part of mitochondrion localization; occurs in myofibril) PMID:26019234
- Fmc1 (formation of mitochondrial complex V assembly factor 1): acts upstream of or within, IDA PMID:29371327; IMP PMID:29371327; IDA PMID:38693257; IMP PMID:38693257
- Parp1 (poly (ADP-ribose) polymerase family, member 1): acts upstream of or within, IMP PMID:25378300; ISO PMID:25378300
- Lipa (lipase A, lysosomal acid type): acts upstream of or within, IMP PMID:25807535; IMP PMID:29374543
- Sh3glb1 (SH3-domain GRB2-like B1 (endophilin)): involved in, IMP PMID:24523556
- Ppargc1a (peroxisome proliferative activated receptor, gamma, coactivator 1 alpha): acts upstream of or within, IDA PMID:27760051; IMP PMID:27760051 | involved in, ISO; IEA
- Fis1 (fission, mitochondrial 1): acts upstream of or within, ISO PMID:21149567 | involved in, IEA; ISO
- Opa3 (optic atrophy 3): acts upstream of or within, IMP (occurs in retina) PMID:21613372
- Dcaf11 (DDB1 and CUL4 associated factor 11): acts upstream of or within, IMP (occurs in brain) PMID:38242270
- Fsip1 (fibrous sheath-interacting protein 1): acts upstream of or within, IMP PMID:33901807
- Kif28 (kinesin family member 28): involved in, ISS; ISO
- Ptcd2 (pentatricopeptide repeat domain 2): acts upstream of or within, IMP PMID:18729827 | involved in, IBA
- Gimap6 (GTPase, IMAP family member 6): acts upstream of or within, IMP PMID:29718959
- Mir133a-1hg (Mir133a-1, Mir1b and Mir1a-2 host gene): acts upstream of or within, IMP PMID:29606596
- Dctn6 (dynactin 6): involved in, NAS PMID:10318868
- Flvcr2 (feline leukemia virus subgroup C cellular receptor 2): acts upstream of or within, ISS PMID:39300060
- Cxadr (coxsackie virus and adenovirus receptor): acts upstream of or within, IMP (occurs in cardiac muscle cell; occurs in heart) PMID:16079292
- Mtm1 (X-linked myotubular myopathy gene 1): involved in, IMP PMID:21135508; IEA; ISO
- Bax (BCL2-associated X protein): acts upstream of or within, IGI with Bcl2l1 PMID:20671748
- Opa1 (OPA1, mitochondrial dynamin like GTPase): acts upstream of or within, IDA (occurs in fibroblast) PMID:20038678; ISO | involved in, NAS PMID:11847212; ISS; ISO; IEA
- Slirp (SRA stem-loop interacting RNA binding protein): acts upstream of or within, IMP PMID:23976951
- Afg3l1 (AFG3-like AAA ATPase 1): acts upstream of or within, IGI with Oma1 (occurs in fibroblast) PMID:20038678; IGI with Afg3l2 (occurs in fibroblast) PMID:20038678
- Gabpb1 (GA repeat binding protein, beta 1): involved in, IMP PMID:25200183
- Mief2 (mitochondrial elongation factor 2): involved in, IEA; ISS; ISO
- Mup1 (major urinary protein 1): involved in, IDA PMID:19336396
- Poldip2 (polymerase (DNA-directed), delta interacting protein 2): acts upstream of or within, IMP PMID:16860483
- Mtfr2 (mitochondrial fission regulator 2): involved in, IDA PMID:20568109
- Dnm1l (dynamin 1-like): acts upstream of or within, IMP PMID:28063983; ISO | involved in, ISO; IEA
- Mdrl (mitochondrial dynamic related lncRNA): acts upstream of or within, IMP PMID:25057983
- Mfsd8 (major facilitator superfamily domain containing 8): acts upstream of or within, IMP PMID:35087090
- Fbxo24 (F-box protein 24): acts upstream of or within, IMP PMID:38470475
- Htra2 (HtrA serine peptidase 2): acts upstream of or within, IMP (occurs in CNS neuron (sensu Vertebrata); occurs in cerebral cortex) PMID:15574596 | involved in, IEA; ISO
- Pank2 (pantothenate kinase 2): acts upstream of or within, IMP (occurs in Schwann cell) PMID:22983956; IMP (occurs in sciatic nerve) PMID:22983956
- Lncbate1 (brown adipose tissue enriched long non-coding RNA 1): involved in, IMP (occurs in brown adipocyte) PMID:32513690
- Cox10 (heme A:farnesyltransferase cytochrome c oxidase assembly factor 10): acts upstream of or within, IMP PMID:16782876
- Tug1 (taurine upregulated gene 1): acts upstream of or within, IDA PMID:27760051; IMP PMID:27760051
- Enpp1 (ectonucleotide pyrophosphatase/phosphodiesterase 1): involved in, IMP (part of response to dietary excess) PMID:25368121
- Edn1 (endothelin 1): involved in, IDA PMID:27899487
- Mtfp1 (mitochondrial fission process 1): acts upstream of or within, IMP PMID:30325740
- Yy1 (YY1 transcription factor): acts upstream of or within, IDA PMID:37277640
- Prnp (prion protein): involved in, ISO; IEA
- Slc22a5 (solute carrier family 22 (organic cation transporter), member 5): acts upstream of or within, IMP (occurs in cell of skeletal muscle; occurs in skeletal musculature) PMID:7773507; IMP (occurs in cardiac muscle cell; occurs in heart) PMID:7773507
- Ndufs6 (NADH:ubiquinone oxidoreductase core subunit S6): acts upstream of or within, IMP PMID:22474353
- Ppif (peptidylprolyl isomerase F (cyclophilin F)): acts upstream of or within, IGI with Col6a1 PMID:19293339
- Hmgcl (3-hydroxy-3-methylglutaryl-Coenzyme A lyase): acts upstream of or within, IMP PMID:9817922
- Stoml2 (stomatin (Epb7.2)-like 2): involved in, ISS; IBA; IEA; ISO
- Fez1 (fasciculation and elongation protein zeta 1): involved in, ISO; IEA
- Atg7 (autophagy related 7): acts upstream of or within, IMP (occurs in T cell) PMID:21402742
- Camkmt (calmodulin-lysine N-methyltransferase): acts upstream of or within, IMP (occurs in skeletal muscle tissue) PMID:26247364
- Lig3 (ligase III, DNA, ATP-dependent): involved in, IMP (occurs in cardiac muscle tissue) PMID:21390131; IEA; ISO
- Mrpl17 (mitochondrial ribosomal protein L17): acts upstream of or within, TAS PMID:10593885
- Fam3a (FAM3 metabolism regulating signaling molecule A): acts upstream of or within, IMP PMID:31944392
- Atp7a (ATPase, copper transporting, alpha polypeptide): acts upstream of or within, IMP (occurs in CNS neuron (sensu Vertebrata); occurs in cerebral cortex) PMID:2288383; IMP (occurs in Purkinje cell; occurs in cerebellum) PMID:2288383; IMP (occurs in Purkinje cell; occurs in cerebellum) PMID:8009964
- Rab3a (RAB3A, member RAS oncogene family): acts upstream of or within, IMP PMID:11359932
- Vps13c (vacuolar protein sorting 13C): involved in, IBA; IEA; ISO
- Wdr81 (WD repeat domain 81): involved in, IMP PMID:23595742
- Nrf1 (nuclear respiratory factor 1): acts upstream of or within, IMP PMID:11134350
- Chchd2 (coiled-coil-helix-coiled-coil-helix domain containing 2): involved in, IEA; IBA
- Selenon (selenoprotein N): acts upstream of or within, IMP (occurs in tibialis anterior) PMID:23325319; IMP PMID:32661288
- Yme1l1 (YME1-like 1 (S. cerevisiae)): involved in, ISS; IBA; IEA; ISO
- Mrpl39 (mitochondrial ribosomal protein L39): acts upstream of or within, TAS PMID:10593885
- Cfh (complement component factor h): acts upstream of or within, IMP PMID:30705315
- Ctcf (CCCTC-binding factor): acts upstream of or within, IMP PMID:28846746
- Tmem126b (transmembrane protein 126B): acts upstream of or within, IMP (occurs in heart) PMID:31178133
- Fxn (frataxin): acts upstream of or within, IMP (occurs in CNS neuron (sensu Vertebrata); occurs in dorsal root ganglion) PMID:14985441; IMP (occurs in cardiac muscle cell; occurs in cardiac muscle tissue) PMID:9405681
- Adgrg6 (adhesion G protein-coupled receptor G6): involved in, IMP PMID:24082093
- Armcx3 (armadillo repeat containing, X-linked 3): acts upstream of or within, IDA (occurs in hippocampal neuron) PMID:22569362
- Pnpt1 (polyribonucleotide nucleotidyltransferase 1): involved in, IMP PMID:16966381; IMP PMID:20691904
- Park7 (Parkinson disease (autosomal recessive, early onset) 7): involved in, IMP PMID:20186336
- Gba1 (glucosylceramidase beta 1): acts upstream of or within, IMP PMID:23707074
- Mir351 (microRNA 351): involved in, IDA PMID:30216112; IMP PMID:30216112
- Epas1 (endothelial PAS domain protein 1): acts upstream of or within, IMP (occurs in heart) PMID:14608355; IMP (occurs in liver) PMID:14608355; IMP (occurs in skeletal musculature) PMID:14608355
- Cp (ceruloplasmin): acts upstream of or within, IDA PMID:36261001
- Pum2 (pumilio RNA-binding family member 2): involved in, IDA PMID:30735131
- Oma1 (OMA1 zinc metallopeptidase): acts upstream of or within, IGI with Afg3l2 (occurs in fibroblast) PMID:20038678; IGI with Afg3l1 (occurs in fibroblast) PMID:20038678
- Dnaja3 (DnaJ heat shock protein family (Hsp40) member A3): acts upstream of or within, IMP PMID:16327803 | involved in, IBA
- Ssbp1 (single-stranded DNA binding protein 1): acts upstream of or within, IMP PMID:16860483
- Htt (huntingtin): acts upstream of or within, IMP PMID:11092755
- Cav2 (caveolin 2): acts upstream of or within, IMP (occurs in skeletal muscle tissue) PMID:17200204
- Vps54 (VPS54 GARP complex subunit): involved in, IMP PMID:22486171
- P2rx7 (purinergic receptor P2X, ligand-gated ion channel, 7): acts upstream of or within, IDA (occurs in immature alpha-beta T cell) PMID:16325464
- Msto1 (misato 1, mitochondrial distribution and morphology regulator): involved in, IEA; ISS; IBA; ISO
- Tmem11 (transmembrane protein 11): involved in, IEA; ISS; ISO
- Lonp1 (lon peptidase 1, mitochondrial): involved in, IBA; IEA; ISO
- Bcl2l1 (BCL2-like 1): acts upstream of or within, IGI with Bax PMID:20671748
- Agtpbp1 (ATP/GTP binding protein 1): involved in, IMP PMID:20620870
- Sesn2 (sestrin 2): acts upstream of or within, IMP PMID:22958918
- Abcc9 (ATP-binding cassette, sub-family C member 9): acts upstream of or within, IMP PMID:24648545

Genes annotated directly: involved in, ISO (12):
- Vps13d (vacuolar protein sorting 13D)
- Cdk5 (cyclin dependent kinase 5)
- Mfn2 (mitofusin 2)
- Nipsnap2 (nipsnap homolog 2)
- Hsd17b10 (hydroxysteroid (17-beta) dehydrogenase 10)
- Rab32 (RAB32, member RAS oncogene family)
- Pkd1 (polycystin 1, transient receptor potential channel interacting)
- Capn10 (calpain 10)
- Stard7 (StAR related lipid transfer domain containing 7)
- Rab29 (RAB29, member RAS oncogene family)
- Slc25a36 (solute carrier family 25, member 36)
- Mfn1 (mitofusin 1)

Genes annotated directly: involved in, IEA (6):
Mtch2, Mief1, Rhot2, Mtx3, Mtx1, Rhot1

Genes annotated directly: involved in, ISS (8):
Mtfr1 Mup11 Mup2 Mup3 Mup4 Mup5 Prkn Proca1

Genes annotated directly: involved in, IEA; ISO (14):
- Afg1l (AFG1 like ATPase)
- Bcs1l (BCS1 homolog, ubiquinol-cytochrome c reductase complex chaperone)
- Chchd10 (coiled-coil-helix-coiled-coil-helix domain containing 10)
- Fancg (Fanconi anemia, complementation group G)
- Gsk3b (glycogen synthase kinase 3 beta)
- Lrrk2 (leucine-rich repeat kinase 2)
- Myh14 (myosin, heavy polypeptide 14)
- Noa1 (nitric oxide associated 1)
- Nubpl (nucleotide binding protein-like)
- Pid1 (phosphotyrosine interaction domain containing 1)
- Pink1 (PTEN induced putative kinase 1)
- Prdx3 (peroxiredoxin 3)
- Rab38 (RAB38, member RAS oncogene family)
- Tert (telomerase reverse transcriptase)

Genes annotated directly: involved in, ISS; IEA; ISO (5):
Cluh Pyroxd2 Slc25a33 Wasf1 Supv3l1

Genes annotated directly: involved in, IBA (4):
- Adck1 (aarF domain containing kinase 1)
- Letm1 (leucine zipper-EF-hand containing transmembrane protein 1)
- Letm2 (leucine zipper-EF-hand containing transmembrane protein 2)
- Vps13a (vacuolar protein sorting 13A)

Complexes and other annotated entities (1):
- Prohibitin complex: involved in, NAS PMID:18339324

Further genes annotated to more specific terms (221):
Eya2, Ndufaf8, Uqcc6, Nol3, Gclm, Cstad, Atf4, Nme3, Eif2ak3, Bid, Cln8, Micos10, Cck, Spata19, Vps35, Dnajc11, Pet100, Higd2a, Tomm22, Atg3, Miga2, Jtb, Trabd, AU015836, Gtpbp8,
Plscr3, Pet117, Bloc1s2, Micos13, Dmac1, Maip1, Mims1, mt-Nd1, Erbb4, Mul1, Fastkd3, Smim20, Casp2, Ociad2, Chchd7, Tmem242, Ddhd1, mt-Nd4, Cibar1, Romo1, Timm22, Cd24a, Bcl2l2, Sirt3, Uqcc3,
Bok, Camk2a, Ndufs5, Myc, Higd1c, Ndufs8, Timm50, Them4, Smad3, Immt, Tmem70, Trp73, Ndufaf1, Ppp2cb, Map3k1, Ppp2r2b, Timm21, Coa6, Atp23, Higd1b, Pnp, Timmdc1, Timm29, Taco1, Uqcc5,
Ndufs2, Ccdc188, Immp2l, Bcl2l11, Tmem223, Hk2, Gm55359, Cox20, Rab5if, Samm50, Mcl1, Dap3, Mapk9, Bnip3l, Sfn, Ggct, Eif2s1, Oxa1l, Tfam, Trp53, Cox16, Mir361, Surf1, Nsun7, Atpaf1,
Cmc1, Apoo, Mtch1, Ppm1k, Akt1, Gdap1, Rcc1l, Ndufaf6, Atf2, Coa3, Ndufs7, Mtln, Pnkd, Snca, Hspd1, Moap1, Ttc19, Ndufaf3, Cox18, Bak1, Ndufaf2, Bcl2l10, Pmaip1, Bad, Tmem126a,
Acad9, Higd1a, Tomm70a, Chchd3, Aifm1, Cox7a1, Spata18, Bnip3, Cox11, Cox19, mt-Nd6, Nptx1, Bbc3, Sco2, Ndufaf5, Ndufa6, Lyrm2, Acaa2, Atp5f1d, Tafazzin, Coa8, Parl, Dram1, Cox7a2l, Ucp2,
Ccar2, Dmac2, Pim2, Stpg1, Coa7, Uqcc4, Tomm40, Timm10b, Timm9, Agk, Atpaf2, Timm10, Usp30, Lpin1, Naif1, Nectin2, Tmem186, Ndufaf7, Timm8a1, Apool, Bcl2, Cox17, Coa4, Bcl2a1a, Trmt10b,
Stmp1, Bcl2a1d, Thg1l, Ndufa13, Fundc1, Cox14, Ndufs1, Sdhaf3, Sdhaf2, Chchd4, Pld6, Uqcc2, Ndufc2, Uqcc1, Ndufs3, Fzd9, Ghitm, Coa5, Uqcrc1, Lyrm7, Vdac2, Atp2a1, Jun, Prelid3b, Septin4,
Ndufaf4, Bik, Slc72a1, mt-Nd2, Pisd, Sdhaf4, mt-Nd5, Rnf7, Ptpmt1, Aifm2, Slc25a4, Mtfr1l, Miga1, Chchd6, Ndufs4, Foxred1, Ggnbp1, Timm13, Sdhaf1, Mtx2, Ecsit

GO term: mitochondrion organization
A process that is carried out at the cellular level which results in the assembly, arrangement of constituent parts, or disassembly of a mitochondrion; includes mitochondrial morphogenesis and distribution, and replication of the mitochondrial genome as well as synthesis of new mitochondrial components.
Identifier: GO:0007005
Synonyms: mitochondria organization; mitochondrial biogenesis; mitochondrial organization; mitochondrion biogenesis; mitochondrion organisation
Parent terms: is a organelle organization
Child terms with annotated genes: mitochondrial fission (24); mitochondrial membrane organization (61); mitochondrial fusion (27); apoptotic mitochondrial changes (75); sperm mitochondrion organization (8); mitochondrial respiratory chain complex assembly (105); mitochondrial protein catabolic process (8); mitochondrial respirasome assembly (12)
